Gene list: BCAS2
Species: Homo sapiens
Database: Enrichr library BioPlex 2017
Set type: proteins that physically interact with the named protein or belong to its complex
Resource: http://bioplex.hms.harvard.edu/

Genes (11):
- DSN1 (DSN1 component of MIS12 kinetochore complex)
- FAM167A (family with sequence similarity 167 member A)
- NDEL1 (nudE neurodevelopment protein 1 like 1)
- PLRG1 (pleiotropic regulator 1)
- PPIE (peptidylprolyl isomerase E)
- PRCC (proline rich mitotic checkpoint control factor)
- PRPF19 (pre-mRNA processing factor 19)
- SYF2 (SYF2 pre-mRNA splicing factor)
- TADA3 (transcriptional adaptor 3)
- USB1 (U6 snRNA biogenesis phosphodiesterase 1)
- YJU2 (YJU2 splicing factor homolog)
